Curated Gene Ontology annotations of one organism
Evidence codes: ISS sequence or structural similarity

GTPase activity (molecular function, GO:0003924)
- L (RNA-directed RNA polymerase L): enables, ISS

negative stranded viral RNA replication (biological process, GO:0039689)
- L: involved in, ISS

host cell cytoplasm (cellular component, GO:0030430)
- L: located in, ISS

Organism: European bat lyssavirus 1 strain RV9
